Organism: Danio rerio
Source: Alliance of Genome Resources curated wild-type expression
Aspect: zebrafish anatomy

Genes expressed here (16):
- cabp7a (calcium binding protein 7a): (Larval:Day 5, RNA in situ) PMID:23341937
- foxp2 (forkhead box P2): (Adult, RNA in situ) PMID:16525940
- gfod1 (Gfo/Idh/MocA-like oxidoreductase domain containing 1): (Adult, RNA in situ) PMID:32197942
- gfod2 (Gfo/Idh/MocA-like oxidoreductase domain containing 2): (Adult, RNA in situ) PMID:32197942
- grm2b (glutamate metabotropic receptor 2b): (Larval:Day 5, RNA in situ) PMID:23047810; (Larval:Protruding-mouth, RNA in situ) PMID:23047810
- grm8a (glutamate metabotropic receptor 8a): (Adult, RNA in situ) PMID:35769333
- id2a (inhibitor of DNA binding 2a): (Adult, RNA in situ) PMID:26107416
- oprd1b (opioid receptor, delta 1b): (Adult, RNA in situ) PMID:17170080
- oprk1 (opioid receptor, kappa 1): (Adult, RNA in situ) PMID:16842913
- pcdh17 (protocadherin 17): (Adult, RNA in situ) PMID:25612302
- pcdh19 (protocadherin 19): (Adult, RNA in situ) PMID:25612302
- pyya (peptide YYa): (Adult, RNA in situ) PMID:10936170
- septin8a (septin 8a): (Adult, RNA in situ) PMID:28414113
- septin8b (septin 8b): (Adult, RNA in situ) PMID:28414113
- slc2a3a (solute carrier family 2 member 3a): (Adult, RNA in situ) PMID:31507372; (Larval:Day 5, RNA in situ) PMID:31507372
- zfhx3b (zinc finger homeobox 3b): (Larval:Protruding-mouth, RNA in situ) PMID:29718741

Further genes annotated to more specific terms (63):
adgrl3.1, adra2a, auts2a, b3gat1a, bmper, cdnf, chst10, cnga2a, cntn1a, creb1a, crhbp, csrp1a, ddc, dre-mir-153a, elavl3, fev, fn1a, gch1, gdnfa, gfap, gnrh3, grm3, hcrt, htr1aa, htr1ab,
htr1b, htr1d, htr5aa, kiss1ra, lmx1a, lmx1al, lmx1ba, lmx1bb, maoa, mir133b, mir219.1, mir34a, mt2, mtbl, nos1, prok2, pth1r, pth2rb, pth3r, rxfp3.3b, septin12, septin3, septin5a, septin5b, slc18a2,
slc6a3, slc6a4a, sncgb, syn2a, tac1, tph1b, tph2, txnb, ucn3l, urp1, uts2d, valopa, valopb

Structure: reticular formation
Reticular formation is a complex network of neurons and diffuse nuclei that extends from the spinal cord centrally along the length of the brain to the mesencephalon. It s a dense, almost impenetrable network of seemingly random scattered nerve cells.  The reticular formation integrates sensory inputs.
Identifier: ZFA:0000421
Parent terms: is a anatomical entity; is a anatomical group; part of medulla oblongata
Child terms with annotated genes: midline column (47); medial column (27)
